# congenital myasthenic syndrome 13

Organism: Homo sapiens
Source: Alliance of Genome Resources disease annotations
Evidence codes: IAGP association of genotype and phenotype

A congenital myasthenic syndrome characterized by autosomal recessive inheritance of proximal muscle weakness, decremental response to repeated nerve stimulation in EMG studies, and favorable response to acetylcholinesterase inhibitors that has material basis in compound heterozygous mutation in the DPAGT1 gene on chromosome 11q23.

Associated genes (1):
- DPAGT1 (dolichyl-phosphate N-acetylglucosaminephosphotransferase 1): implicated, IAGP

Identifier: DOID:0110676
Synonyms: CMS13; CMSTA2; congenital myasthenic syndrome 13 with tubular aggregates; congenital myasthenic syndrome with tubular aggregates 2
Parent terms: is a autosomal recessive disease; is a congenital myasthenic syndrome
